pseudouridine synthase activity
Macaca mulatta, Gene Ontology annotations

Catalysis of the reaction: a uridine in RNA = a pseudouridine in RNA. Conversion of uridine in an RNA molecule to pseudouridine by rotation of the C1'-N-1 glycosidic bond of uridine in RNA to a C1'-C5.

Identifier: GO:0009982
Parent terms: is a intramolecular transferase activity
Child terms with annotated genes: tRNA pseudouridine synthase activity (8)
Aspect: molecular function
Evidence codes: IBA biological aspect of ancestor; IEA electronic annotation

Genes annotated directly (2):
- DKC1 (dyskerin pseudouridine synthase 1): enables, IEA; IBA
- RPUSD3 (RNA pseudouridine synthase D3): enables, IEA; IBA

Genes annotated directly: enables, IBA; IEA (7):
PUS7L, RPUSD4, RPUSD1, PUS7, TRUB2, RPUSD2, TRUB1

Genes annotated directly: enables, IEA (4):
PUS1, PUS10, PUS3, PUSL1
